Organism: Mus musculus
Source: Gene Ontology annotations
Aspect: cellular component
Evidence codes: IBA biological aspect of ancestor; IEA electronic annotation; ISO sequence orthology

Genes annotated directly (5):
- Prps1 (phosphoribosyl pyrophosphate synthetase 1): part of, IBA; ISO
- Prps1l3 (phosphoribosyl pyrophosphate synthetase 1-like 3): part of, IBA; ISO
- Prps2 (phosphoribosyl pyrophosphate synthetase 2): part of, ISO
- Prpsap1 (phosphoribosyl pyrophosphate synthetase-associated protein 1): part of, ISO
- Prpsap2 (phosphoribosyl pyrophosphate synthetase-associated protein 2): part of, ISO; IEA

GO term: ribose phosphate diphosphokinase complex
A protein complex having ribose phosphate diphosphokinase activity.
Identifier: GO:0002189
Synonyms: phosphoribosylpyrophosphate synthetase complex; PRPP synthetase complex
Parent terms: is a transferase complex, transferring phosphorus-containing groups
